# Autoimmune Cholangitis

Organism: Homo sapiens
Source: Harmonizome dataset DisGeNET Gene-Disease Associations
Set type: disease
Association: gene-disease associations curated from genetic association studies
Measurement: genetic association by data aggregation from genome-wide association and other genetic association studies

Genes (12):
- ATN1 (atrophin 1)
- IL17A (interleukin 17A)
- CCR2 (C-C motif chemokine receptor 2)
- NLRP3 (NLR family pyrin domain containing 3)
- TLR2 (toll like receptor 2)
- IFNG (interferon gamma)
- IL1B (interleukin 1 beta)
- DLAT (dihydrolipoamide S-acetyltransferase)
- LGALS3 (galectin 3)
- TGFBR2 (transforming growth factor beta receptor 2)
- KLRG1 (killer cell lectin like receptor G1)
- IL10 (interleukin 10)

Link: https://www.disgenet.org/browser/0/1/0/C4075851
